# L-seryl-tRNA(Sec) kinase activity

Organism: Macaca mulatta
Source: Gene Ontology annotations
Aspect: molecular function
Evidence codes: IEA electronic annotation

Catalysis of the reaction: ATP + L-seryl-tRNA(Sec) = ADP + O-phospho-L-seryl-tRNA(Sec).

Genes annotated directly (1):
- PSTK (phosphoseryl-tRNA kinase): enables, IEA

Identifier: GO:0043915
Synonyms: O-phosphoseryl-tRNA(Sec) kinase activity
Parent terms: is a kinase activity; is a phosphotransferase activity, alcohol group as acceptor; is a catalytic activity, acting on a tRNA
